combined oxidative phosphorylation deficiency 46
Rattus norvegicus, Alliance of Genome Resources disease annotations

A combined oxidative phosphorylation deficiency that has material basis in homozygous or compound heterozygous mutation in the MRPS23 gene on chromosome 17q22.

Identifier: DOID:0112115
Synonyms: COXPD46; MRPS23-related condition
Parent terms: is a autosomal recessive disease; is a combined oxidative phosphorylation deficiency
Evidence codes: IEA electronic annotation

Associated genes (1):
- Mrps23 (mitochondrial ribosomal protein S23): implicated via orthology, IEA based on MRPS23 (Hsa)
